Gene set: vascular disease
Species: Homo sapiens
Database: Harmonizome dataset DISEASES Curated Gene-Disease Association Evidence Scores
Description: A cardiovascular system disease that primarily affects the blood vessels which includes the arteries, veins and capillaries that carry blood to and from the heart. (Human Disease Ontology, DOID_178)
Set type: disease
Association: gene-disease associations by integrating evidence from manual literature curation
Measurement: association by literature curation

Genes (29):
- TGFB2 (transforming growth factor beta 2)
- APOBR (apolipoprotein B receptor)
- EPHX1 (epoxide hydrolase 1)
- LDLRAP1 (low density lipoprotein receptor adaptor protein 1)
- HLA-B (major histocompatibility complex, class I, B)
- LPA (lipoprotein(a))
- STOX1 (storkhead box 1)
- ITPKC (inositol-trisphosphate 3-kinase C)
- ABCA1 (ATP binding cassette subfamily A member 1)
- MYH11 (myosin heavy chain 11)
- MYLK (myosin light chain kinase)
- RSAD2 (radical S-adenosyl methionine domain containing 2)
- CETP (cholesteryl ester transfer protein)
- ACTA2 (actin alpha 2, smooth muscle)
- TGFBR2 (transforming growth factor beta receptor 2)
- SMAD3 (SMAD family member 3)
- SERPING1 (serpin family G member 1)
- ADAMTS13 (ADAM metallopeptidase with thrombospondin type 1 motif 13)
- APOB (apolipoprotein B)
- PRKG1 (protein kinase cGMP-dependent 1)
- COL3A1 (collagen type III alpha 1 chain)
- HLA-DPB1 (major histocompatibility complex, class II, DP beta 1)
- FBN1 (fibrillin 1)
- SCN9A (sodium voltage-gated channel alpha subunit 9)
- F12 (coagulation factor XII)
- CORIN (corin, serine peptidase)
- SLC2A10 (solute carrier family 2 member 10)
- TGFBR1 (transforming growth factor beta receptor 1)
- APOA1 (apolipoprotein A1)
